Organism: Xenopus tropicalis
Source: Gene Ontology annotations
Aspect: molecular function
Evidence codes: IBA biological aspect of ancestor; IEA electronic annotation

Genes annotated directly (3):
- map2k7: enables, IEA
- mtmr8 (myotubularin related protein 8): enables, IEA
- rap1a (RAP1A, member of RAS oncogene family): enables, IEA

Genes annotated directly: enables, IEA; IBA (4):
map2k4, map2k5, map2k6, map2k1

GO term: MAP kinase kinase activity
Catalysis of the concomitant phosphorylation of threonine (T) and tyrosine (Y) residues in a T-X-Y motif in the activation loop of a MAP kinase (MAPK) substrate.
Identifier: GO:0004708
Synonyms: ERK activator kinase activity; MAPK activator activity; MAPKK activity
Parent terms: is a protein serine/threonine/tyrosine kinase activity
